Set: phospholipid transporter activity (GO:0005548)
Species: Caenorhabditis elegans
Database: WormEnrichr library GO Molecular Function GeneRIF Predicted zscore
Set type: genes predicted for the term from their co-expression with genes already linked to it

Genes (200):
tyr-4, tre-2, gdh-1, him-4, rme-1, ctsa-1.1, daf-2, maph-1.1, gba-1, dnbp-1, kdin-1, C44H9.5, irg-7, catp-7, smp-2, dhcr-24, dsc-4, mth-1, F28C1.3, trpp-8, agef-1, pgm-2, epg-3, fig-1, cpna-1,
pifk-1A, sec-24.1, ctsa-2, mca-3, trak-1, gbf-1, C34F6.10, ego-2, Y47G6A.5, mma-1, C18B2.5, sel-2, sma-10, bar-1, sec-16A.1, acly-1, pod-2, nep-17, ncr-1, mlk-1, pyc-1, itx-1, adt-2, Y38F2AR.12, Y41D4A.4,
ZK121.2, itr-1, T02C5.1, Y102A11A.3, mon-2, hum-1, drh-2, atn-1, rle-1, pxn-1, gon-2, mrps-30, C05D12.3, chc-1, egl-10, pad-1, tyr-6, hrg-11.3, F46H5.7, nhr-27, wdr-62, pezo-1, F55H12.3, pgp-11, tbc-14,
dct-6, C36B1.9, elo-3, rhgf-3, nhx-4, T21C9.6, epg-5, dapk-1, H10D12.2, rskn-2, fard-1, ifb-1, F13D2.1, spl-3, vha-6, eat-6, rme-8, T19D12.6, Y16B4A.2, egl-4, egl-8, gcn-1, gon-1, vgln-1, pgp-3,
bli-3, ppk-3, K02F3.2, unc-116, hrg-11.2, hpo-34, plc-2, H03A11.2, alh-3, klp-4, rbc-1, R09H10.5, uso-1, hrg-11.4, tps-1, C15H9.4, mbl-1, dec-7, Y54E2A.4, cest-26, eat-17, erm-1, ipla-1, B0303.11, kcc-1,
gem-1, alh-11, T25G12.6, gcp-2.1, hxk-2, vps-13D, Y43C5A.2, pes-7, kcc-2, ifo-1, R148.3, aakg-1, AC3.5, acy-4, cdap-2, gpdh-3, htrl-1, kola-5, ivns-1, asp-5, cest-32, ketn-1, par-1, C23H3.2, mrp-1,
rbc-2, ptpn-22, hecd-1, imph-1, ptr-13, tub-2, sma-4, abt-4, fshr-1, kola-2, Y39A1A.22, Y53F4B.18, vab-19, glna-1, ptr-21, Y37E3.17, nhx-8, pld-1, acs-5, copb-1, ampd-1, gei-1, ogdh-1, vab-10, klf-1,
tre-4, gcy-28, F07A11.4, ges-1, tps-2, R08F11.1, hpo-27, ipgm-1, pqn-22, F09G2.1, catp-1, ears-1, tep-1, nep-2, aagr-2, zmp-4, aco-2, hgap-2, pde-6, scyl-1, hir-1, math-26, let-805, pfas-1, clh-1
